Organism: Danio rerio
Source: ZFIN single-gene phenotypes, by affected structure or process
Aspect: molecular function

Genes whose perturbation gives this phenotype (1):
- gnptg (N-acetylglucosamine-1-phosphate transferase subunit gamma): (decreased process quality) gnptg<zm00105646Tg/zm00105646Tg>; y1Tg ZDB-PUB-160601-9

Further genes annotated to more specific terms (1):
gaa

Phenotype: glucosidase activity
Catalysis of the hydrolysis of glucosyl compounds, substances containing a group derived from a cyclic form of glucose or a glucose derivative.
Identifier: GO:0015926
Parent terms: is a hydrolase activity, hydrolyzing O-glycosyl compounds
Child terms with annotated genes: alpha-glucosidase activity (1)
